Transcription factor: ARHGAP35 (Rho GTPase activating protein 35)
Species: Homo sapiens
Database: ChEA3 tissue library, retina
Content: genes co-expressed with the factor in samples of this tissue

Co-expressed genes (300):
MAPK1, PPP1R9B, TRAPPC10, MPRIP, BRD1, ZSWIM4, SPECC1L, ATP2B4, ZC3H4, GUCD1, GATAD2A, ABHD12, SAMD1, TNPO2, AKAP17A, CRIM1, KRT80, ATXN7L3, HCFC1, ARHGAP23, MYO9B, RUSC2, SIPA1L3, INSYN2B, UPF1,
SPTBN1, DOCK5, TMEM47, CYTH3, DIDO1, TGFB2, SERINC3, LRP1, CDR2L, STK11, NKX3-1, SORT1, SBF1, ZMYND8, USP9X, ZBED4, NF2, AC234582.1, LUZP1, JOSD1, PRR14L, JUND, SH3RF2, OPTN, MAP3K10,
TMEM248, CBX6, DDAH1, TMEM217, RAB22A, KLHL36, WIZ, GNG12, ATRN, HS3ST3A1, ARAP2, CUL4B, CRK, NFIC, MYH9, RAB11FIP5, ANKRD40, GRB2, CATSPER1, SIRPA, C19orf67, MN1, PPP1R13L, WWC2, HSPB2-C11orf52,
RALBP1, FBXO32, ENTPD4, ZMAT3, PDPK1, FGF2, RNF126, IRS2, OXTR, VN1R84P, PNPO, CDC42BPB, MEX3D, CEACAMP11, AHNAK2, PABPC1, RAB8A, HIRA, ZHX3, YWHAB, AP3D1, DLGAP4, SMS, CEACAMP7, GATA6,
LGALS2, FBXO46, CLDN9, KHSRP, SYTL5, ZNF865, CTIF, EXT1, ATP13A3, MICALL1, CLTC, NDST1, ZBTB38, CHP1, MID1, HEATR5A, MAP7D1, SCAF1, LONRF2P1, PHLDB2, SLIT3, CTD-2104P17.1, OCRL, ACTN4, ZDHHC8,
PHACTR2, UBE2H, CNN3, MYL12B, SLC25A1P5, CRKL, STAU1, PRR12, DAZAP1, ACSL4, TBC1D9, LZTR1, AHDC1, RP11-115P21.1, FAM199X, PRKCA, ATG9A, SLC47A1P1, C6orf132, LARP4B, FRG1JP, IDS, ANKRD13A, TNFAIP1, GATA5,
HSPG2, HCFC1R1, KRT31, WDR1, RPS6KA3, SUN2, LASP1, PKN1, SH2D4A, CGB7, GNA11, CCDC80, CAPZB, VSIR, KRT86, LPIN2, CEACAMP9, MED26, MTMR1, PTPRM, ADRA1B, AKAP10, SMG6, MMGT1, REXO1,
SELPLG, KRT34, MADCAM1, RP11-715F3.1, ATL3, USP22, FBXW4P1, IL12A, MORF4L2P1, PALLD, GPRC5A, PICALM, NCEH1, GREP1, ZBED1, FOXK2, CEACAMP6, ADAMTS12, CMTM4, RAP1AP, GOSR2, PSG10P, NAV2, AC003958.1, KRT41P,
NPTN, ANXA3, ZBTB4, ARSI, FAM3C2P, IQGAP1, RP11-640B6.1, RNF144B, PKDREJ, ZDHHC7, C10orf62, SMAD7, TCF20, ALKBH5, ZNF324, NR2F2, KANK2, FURIN, HCG4, MYO1C, MAP7D3, VCF1, MAP3K3, GALNT2, TRIM8,
LAMP1, ERC1, ADAM12, FLNC, BRD4, NDEL1, TGOLN2, PITPNM3, ROCK1, SEL1L, COL4A4, CSK, LIMCH1, AP2A1, EMB, GNPTAB, FOSL2, RP11-494K3.2, FOXO3B, MAP2K1, PGM5P4, DUSP3, ZNF805, SRRD, DCBLD2,
CYLD, ZBTB32, RLIM, PHF20, ANO8, CAPN2, ADAMTS5, UBE2Z, ZNF646, SNAI3, TNIK, AC008173.1, TUBGCP6, ZNF703, FZD1, NACC2, ASIC2, JPH2, CEACAMP8, CDC50A, CLSTN2, UACA, GAS2L1, ZBTB21, RAPH1,
PDXK, VPS4B, SLITRK4, PLCB4, HACD2, YTHDF1, FOXQ1, PSG4, PLOD2, APLP2, HSPB2, PRKAR1A, IRF2BP1, CASKIN2, MBOAT7, HIVEP2, NMT1, MYPOP, PCGF5, SNAP29, CCDC43, DIO2, BRSK1, IFNAR1, C19orf73
